Compound: ILOPROST
Species: Homo sapiens
Database: DSigDB
Evidence: PubChem bioassay activity

Targets (1):
- ESR1 (estrogen receptor 1): Potency 29.8493 uM
